# Fatal infantile cytochrome C oxidase deficiency

Organism: Homo sapiens
Source: Orphanet rare diseases and associated genes

Fatal infantile cytochrome C oxidase deficiency is a very rare mitochondrial disease characterized clinically by cardioencephalomyopathy resulting in death in infancy.

Associated genes (5):
- SCO1 (synthesis of cytochrome C oxidase 1): disease-causing germline mutation(s), PMID:11013136 PMID:19295170 PMID:23878101
- COX15 (cytochrome c oxidase assembly factor COX15): disease-causing germline mutation(s), PMID:2175025 PMID:21412973
- COA5 (cytochrome c oxidase assembly factor 5): disease-causing germline mutation(s), PMID:21457908
- COA6 (cytochrome c oxidase assembly factor 6): disease-causing germline mutation(s), PMID:24549041 PMID:25339201
- SCO2 (synthesis of cytochrome C oxidase 2): disease-causing germline mutation(s), PMID:10545952

Identifier: ORPHA:1561
Parent terms: is a Mitochondrial oxidative phosphorylation disorder due to nuclear DNA anomalies; is a Neurometabolic disease; is a Rare syndromic intellectual disability without multiple congenital anomalies/dysmorphic syndrome
